positive regulation of cell adhesion molecule production (GO:0060355)
Mus musculus, miEAA, GO Annotations indirect mature

microRNAs (6):
mmu-miR-19b-3p, mmu-miR-203-3p, mmu-miR-301b-3p, mmu-miR-17-5p, mmu-miR-297a-5p, mmu-miR-340-5p
